Organism: Homo sapiens
Source: Enrichr library Rare Diseases GeneRIF Gene Lists
Set type: genes associated with a disease
Resource: https://www.ncbi.nlm.nih.gov/gene/about-generif

Genes (142):
ABCB1, ACE, ACKR1, ACP5, ADAMTS7, ADIPOQ, ANXA11, ANXA2, ANXA5, ANXA6, APOA1, APOA5, APOB, APOE, BAX, BGLAP, BMP2, BMP4, BMP6, CAT, CCL5, CCND1, CD36, CD44, CDKN2A,
COL2A1, CR2, CREBBP, CSF1, CTNNB1, CXCL12, CYP19A1, CYP1A2, CYP2C8, CYP3A4, DEFB1, DEFB103B, DEFB4A, DKK1, ENG, ESR1, F2, F5, FAM201A, FDPS, FGF2, GBA1, GRIN3A, GRN, GSK3B,
HBB, HIF1A, HLA-DQB1, HLA-DRB1, HOTAIR, HSD11B1, IGF1, IGFBP3, IL10, IL12A, IL12B, IL17A, IL1B, IL21, IL23R, IL33, IL6, KDR, LEP, LIPC, LRP5, MIR135B, MIR146A, MIR17, MIR195,
MIR206, MIR210, MIR25, MIR548D1, MIR548D2, MIR708, MIR93, MMP2, MMP3, MMP8, MMP9, MSX1, MTHFR, NCOA2, NFATC1, NGF, NOS1, NOS2, NOS3, NR3C1, NRP1, PDCD4, PECAM1, PEPD, PLAC8,
PON1, PPARG, PPM1E, PRKAA1, PRKCZ, PTH, PTH1R, RBMS3, RBP4, SELE, SELP, SEMA4D, SERPINB5, SERPINE1, SMAD3, SMAD7, SOX9, SRC, SREBF1, SREBF2, TET3, TF, TFPI, TGFB1, THBD,
THBS1, TIMP1, TIMP2, TLR4, TNF, TNFRSF11A, TNFRSF11B, TNFSF11, TP53, TREX1, TRPM7, TRPS1, TRPV4, TYMS, VDR, VEGFA, VEGFC

Gene set: Kienbock's disease
